CFB
Homo sapiens, miEAA, miRTarBase mature

microRNAs (3):
hsa-miR-210-5p, hsa-miR-335-5p, hsa-miR-98-5p
